Organism: Rattus norvegicus
Source: Gene Ontology annotations
Aspect: biological process
Evidence codes: IDA direct assay; IMP mutant phenotype; ISO sequence orthology

Genes annotated directly (3):
- Ahr (aryl hydrocarbon receptor): involved in, IMP PMID:17952121
- Smo (smoothened, frizzled class receptor): involved in, ISO
- Tspo (translocator protein): involved in, IDA PMID:18190798

Further genes annotated to more specific terms (7):
Srpx, Stk3, Fap, Lats2, Cdhr2, Dach1, Pak1

GO term: contact inhibition
The series of events in which information about the density of cells in a population is received by direct cell-cell contact and is converted into a molecular signal, resulting in the cessation of cell growth or proliferation.
Identifier: GO:0060242
Parent terms: is a detection of cell density
Child terms with annotated genes: negative regulation of cell growth involved in contact inhibition (3); negative regulation of cell proliferation involved in contact inhibition (4)
